# increased histone H4-K5 acetylation at centromere during vegetative growth

Organism: Schizosaccharomyces pombe
Source: PomBase single-locus phenotype annotations

A cellular process phenotype observed in the vegetative growth phase of the life cycle in which acetylation of lysine at position 5 of histone H4 in centromeric regions occurs to a greater extent than normal.

Genes whose perturbation gives this phenotype (2):
- pst1 (Clr6 I prime and Rpd3L histone deacetylase complex subunit Pst1): pst1-1 (partial_amino_acid_deletion, Not assayed or wild type, cell growth assay) PMID:12526748
- clr6 (class 1 histone deacetylase Clr6): clr6-1 (amino_acid_mutation, Not assayed or wild type, cell growth assay) PMID:12526748

Further genes annotated to more specific terms (1):
clr4

Identifier: FYPO:0007305
Synonyms: increased centromeric histone H4K5 acetylation during vegetative growth; increased histone H4K5 acetylation at centromere during vegetative growth
Parent terms: is a increased histone H4-K5 acetylation during vegetative growth
Child terms with annotated genes: increased histone H4-K5 acetylation at centromere outer repeat during vegetative growth (1)
